# adenosine kinase activity

Organism: Candidozyma auris
Source: Gene Ontology annotations
Aspect: molecular function
Evidence codes: IEA electronic annotation

Catalysis of the reaction: ATP + adenosine = ADP + AMP.

Genes annotated directly (1):
- CJI97_003740: enables, IEA

Identifier: GO:0004001
Synonyms: adenosine 5-phosphotransferase activity
Parent terms: is a nucleoside kinase activity
